# structural molecule activity

Organism: Aspergillus nidulans FGSC A4
Source: Gene Ontology annotations
Aspect: molecular function
Evidence codes: IBA biological aspect of ancestor; IEA electronic annotation

The action of a molecule that contributes to the structural integrity of a complex.

Genes annotated directly (2):
- ANIA_01922 (proteasome regulatory particle lid subunit RPN7): enables, IBA; IEA
- sec13 (GTPase-activating protein SEC13): enables, IBA; IEA

Genes annotated directly: enables, IEA (10):
ANIA_10519 ANIA_01177 ANIA_04463 ANIA_00665 ANIA_05889 ANIA_08059 ANIA_04547 ANIA_03026 ANIA_05972 ANIA_02050

Genes annotated directly: enables, IBA (5):
pdx1 csnA sec31 ANIA_10584 ANIA_03716

Further genes annotated to more specific terms (210):
acnA, AN4452-2, ANIA_00116, ANIA_00123, ANIA_00142, ANIA_00154, ANIA_00262, ANIA_00278, ANIA_00292, ANIA_00306, ANIA_00433, ANIA_00445, ANIA_00465, ANIA_00470, ANIA_00476, ANIA_00570, ANIA_00794, ANIA_00843, ANIA_00907, ANIA_00922, ANIA_00997, ANIA_01013, ANIA_01064, ANIA_01095, ANIA_01122,
ANIA_01166, ANIA_01190, ANIA_01228, ANIA_01238, ANIA_01348, ANIA_01393, ANIA_01636, ANIA_01645, ANIA_01667, ANIA_01770, ANIA_01837, ANIA_01906, ANIA_01954, ANIA_01964, ANIA_01970, ANIA_02000, ANIA_02057, ANIA_02086, ANIA_02268, ANIA_02275, ANIA_02301, ANIA_02431, ANIA_02459, ANIA_02734, ANIA_02769,
ANIA_02906, ANIA_02949, ANIA_02980, ANIA_03173, ANIA_03185, ANIA_03413, ANIA_03454, ANIA_03458, ANIA_03595, ANIA_03620, ANIA_03635, ANIA_03649, ANIA_03706, ANIA_03744, ANIA_03815, ANIA_03939, ANIA_04073, ANIA_04085, ANIA_04087, ANIA_04222, ANIA_04251, ANIA_04293, ANIA_04308, ANIA_04468, ANIA_04475,
ANIA_04494, ANIA_04499, ANIA_04522, ANIA_04560, ANIA_04611, ANIA_04613, ANIA_04652, ANIA_04730, ANIA_04777, ANIA_04794, ANIA_04802, ANIA_04803, ANIA_04872, ANIA_04894, ANIA_04916, ANIA_04926, ANIA_04954, ANIA_05014, ANIA_05082, ANIA_05164, ANIA_05203, ANIA_05222, ANIA_05441, ANIA_05499, ANIA_05522,
ANIA_05627, ANIA_05715, ANIA_05741, ANIA_05800, ANIA_05834, ANIA_05960, ANIA_05969, ANIA_05978, ANIA_05979, ANIA_05997, ANIA_06039, ANIA_06082, ANIA_06083, ANIA_06143, ANIA_06146, ANIA_06181, ANIA_06217, ANIA_06302, ANIA_06376, ANIA_06401, ANIA_06500, ANIA_06554, ANIA_06564, ANIA_06629, ANIA_06632,
ANIA_06679, ANIA_06738, ANIA_06843, ANIA_06891, ANIA_06904, ANIA_07003, ANIA_07030, ANIA_07107, ANIA_07354, ANIA_07449, ANIA_07539, ANIA_07699, ANIA_07701, ANIA_08176, ANIA_08225, ANIA_08232, ANIA_08256, ANIA_08698, ANIA_08704, ANIA_08705, ANIA_08794, ANIA_08856, ANIA_09097, ANIA_09109, ANIA_09359,
ANIA_09465, ANIA_09468, ANIA_09469, ANIA_10002, ANIA_10008, ANIA_10091, ANIA_10112, ANIA_10130, ANIA_10161, ANIA_10416, ANIA_10477, ANIA_10627, ANIA_10681, ANIA_10740, ANIA_10756, ANIA_10922, ANIA_10953, ANIA_11230, ANIA_11411, ANIA_11419, ANIA_11568, ANIA_11631, ANID_20013, aspf8, benA,
cpcB, csnB, culA, dewA, hhfA, hhfB, hhoA, hhtA, htaA, htbA, htz1, mipA, mrpl4, nic96, nip1, pbsA, prp8, rodA, rpl16a, rpl17, rpL3, rpl37, rpp1, rps0, rps1,
rps19, rps21, rps23, rsm10, rsm25, S10a, tim44, tubA, tubB, tubC

Identifier: GO:0005198
Parent terms: is a molecular_function
Child terms with annotated genes: structural constituent of ribosome (141); structural constituent of cell wall (6); structural constituent of cytoskeleton (10); structural constituent of nuclear pore (16); structural constituent of chromatin (8); protein complex scaffold activity (30)
